Organism: Danio rerio
Source: Gene Ontology annotations
Aspect: biological process
Evidence codes: IBA biological aspect of ancestor

Genes annotated directly (2):
- slc13a5a (solute carrier family 13 member 5a): involved in, IBA
- slc25a10a (solute carrier family 25 member 10a): involved in, IBA

GO term: oxaloacetate transport
The directed movement of oxaloacetate, the anion of oxobutanedioic acid, into, out of or within a cell, or between cells, by means of some agent such as a transporter or pore.
Identifier: GO:0015729
Parent terms: is a C4-dicarboxylate transport
Child terms with annotated genes: oxaloacetate(2-) transmembrane transport (1)
